# mucopolysaccharidosis IVA

Organism: Danio rerio
Source: Alliance of Genome Resources disease annotations
Evidence codes: IEA electronic annotation

A mucopolysaccharidosis IV characterized by intracellular accumulation of keratan sulfate and chondroitin-6-sulfate resulting in short stature, skeletal dysplasia, dental anomalies, and corneal clouding that has material basis in homozygous or compound heterozygous mutation in the GALNS gene on chromosome 16q24.3.

Associated genes (1):
- galns (galactosamine (N-acetyl)-6-sulfatase): implicated via orthology, IEA based on GALNS (Hsa)

Identifier: DOID:0111391
Synonyms: GALNS deficiencies; GALNS Deficiency; GALNS-RELATED CONDITION; Morquio A Disease; Morquio Syndrome A; MPS4A
Parent terms: is a autosomal recessive disease; is a mucopolysaccharidosis IV
